PMC6824249-supp Mcs.A004580 Supplemental Tables.docx-0-ABL1 ABL1
Homo sapiens, Enrichr library Rummagene kinases

Study: PMC6824249
Set type: gene sets mined from supplementary tables of open-access papers
Resource: https://rummagene.com/

Genes (61):
PAX5, CHD1, KDM5A, BLM, RNF43, MGA, GPC3, STAT3, RAD51D, CBLB, DDX41, MSH2, SPRY2, MAP2K4, EGR1, IDH1, CDK8, HDAC4, SETBP1, PTCH2, HNF1A, TADA1, RRAS2, LIFR, MCL1,
FBXW7, IRF4, FRS2, NFKBIA, AURKB, SLITRK6, NRAS, FANCC, PTPRK, KLHL6, AKT3, ZFHX4, BTK, CD79B, ASXL1, BCL2A1, NCKAP5, PIK3R2, TSHR, DUSP2, ERCC1, IKZF2, ETS1, CUX1, POT1,
SMC1A, FGF6, CRKL, FLT1, ARFRP1, WT1, EPHA5, TOP2A, REL, SOX10, GATA3
